Phenotype: absent superior cervical ganglion
Species: Mus musculus
Database: Mouse Genome Informatics, Mammalian Phenotype annotations of single-gene genotypes
Description: lack of the group of neurons that is the largest of the sympathetic trunk; normally lies at the base of the skull and innervates the head and neck
Identifier: MP:0001014
Synonyms: absence of superior cervical ganglion; absent ganglion cervicale superius
Parent terms: is a abnormal superior cervical ganglion morphology

Genes whose perturbation gives this phenotype (9):
- Brd2 (bromodomain containing 2): Brd2<em1(IMPC)Wtsi>/Brd2<em1(IMPC)Wtsi>
- Smg9 (SMG9 nonsense mediated mRNA decay factor): Smg9<tm1b(EUCOMM)Wtsi>/Smg9<tm1b(EUCOMM)Wtsi>
- Ngf (nerve growth factor): Ngf<tm1Gne>/Ngf<tm1Gne> PMID:8137419
- H13 (histocompatibility 13): H13<tm1b(KOMP)Wtsi>/H13<tm1b(KOMP)Wtsi>
- Gfra3 (glial cell line derived neurotrophic factor family receptor alpha 3): Gfra3<tm1Hmd>/Gfra3<tm1Hmd> PMID:10482239
- Rpgrip1l (Rpgrip1-like): Rpgrip1l<tm1a(EUCOMM)Wtsi>/Rpgrip1l<tm1a(EUCOMM)Wtsi>
- Ret (ret proto-oncogene): Ret<tm1Cos>/Ret<tm1Cos> PMID:8565847
- Actn4 (actinin alpha 4): Actn4<tm1a(EUCOMM)Wtsi>/Actn4<tm1a(EUCOMM)Wtsi>
- Morc2a (microrchidia 2A): Morc2a<em1(IMPC)Wtsi>/Morc2a<em1(IMPC)Wtsi>
